Crossarchus obscurus: curated Gene Ontology annotations
Source: UniProt-GOA
Evidence codes: ISS sequence or structural similarity

mitochondrial inner membrane (cellular component, GO:0005743)
- MT-CYB (Cytochrome b): located in, ISS
